Gene set: chr6 dbb hap3
Species: Homo sapiens
Database: Enrichr library Chromosome Location hg19
Set type: genes lying in a chromosome band
Resource: http://hgdownload.cse.ucsc.edu/downloads.html

Genes (210):
ABCF1, ABHD16A, AIF1, APOM, ATAT1, ATF6B, ATP6V1G2, ATP6V1G2-DDX39B, B3GALT4, BAG6, BRD2, BTNL2, C2, C2-AS1, C4A, C4B, C4B_2, C6orf136, C6orf15, C6orf47, CCHCR1, CDSN, CFB, CLIC1, COL11A2,
CSNK2B, CYP21A1P, CYP21A2, DAXX, DDAH2, DDR1, DDX39B, DDX39B-AS1, DHX16, DXO, EHMT2, FKBPL, FLOT1, GABBR1, GNL1, GPANK1, GTF2H4, HCG15, HCG17, HCG18, HCG20, HCG21, HCG22, HCG23, HCG24,
HCG25, HCG26, HCG27, HCG4, HCG4B, HCG9, HCP5B, HLA-A, HLA-C, HLA-DMA, HLA-DMB, HLA-DOA, HLA-DOB, HLA-DPA1, HLA-DPB1, HLA-DPB2, HLA-DQA2, HLA-DQB1-AS1, HLA-DQB2, HLA-DRA, HLA-E, HLA-F, HLA-F-AS1, HLA-G, HLA-H,
HLA-J, HLA-L, HSD17B8, HSPA1A, HSPA1B, HSPA1L, IER3, IFITM4P, LINC00243, LINC01015, LINC01623, LOC100129636, LOC100294145, LOC100507547, LOC101929006, LOC101929163, LOC105375014, LOC554223, LSM2, LST1, LTA, LTB, LY6G5B, LY6G5C, LY6G6C,
LY6G6D, LY6G6E, LY6G6F, MAS1L, MCCD1, MDC1, MDC1-AS1, MICB, MIR1234, MIR1236, MIR219A1, MIR3135B, MIR4640, MIR4646, MIR6832, MIR6834, MIR6873, MIR6891, MIR877, MOG, MPIG6B, MRPS18B, MSH5, MSH5-SAPCD1, MUC21,
MUC22, MUCL3, NCR3, NELFE, NEU1, NFKBIL1, NRM, OR10C1, OR11A1, OR12D1, OR12D2, OR12D3, OR14J1, OR2B3, OR2H1, OR2H2, OR2J1, OR2J2, OR2J3, OR2W1, PFDN6, POLR1H, POLR1HASP, POU5F1, PPP1R10,
PPP1R11, PPP1R18, PPT2, PPT2-EGFL8, PRR3, PRRC2A, PRRT1, PSMB8, PSMB8-AS1, PSMB9, PSORS1C1, PSORS1C2, PSORS1C3, RGL2, RING1, RNF39, RPP21, RPS18, RXRB, SAPCD1, SAPCD1-AS1, SFTA2, SKIC2, SLC39A7, SLC44A4,
SNHG32, SNORA38, SNORD117, SNORD32B, SNORD48, SNORD52, SNORD84, TAP1, TAP2, TAPBP, TCF19, TNF, TNXA, TNXB, TRIM10, TRIM15, TRIM26, TRIM31, TRIM31-AS1, TRIM39, TRIM39-RPP21, TRIM40, TSBP1, TUBB, UBD,
VARS1, VARS2, VPS52, VWA7, WDR46, WHR1, ZBTB12, ZBTB22, ZFP57, ZNF311
